Organism: Homo sapiens
Source: ChEA3, GTEx co-expression library
Content: the 300 genes whose expression follows the factor's most closely across GTEx samples

Co-expressed genes (300):
OLIG1, OLIG2, BCAN, MT3, GDF1, PHACTR3, FAM181B, LHFPL3, METRN, ENHO, BAALC, NPAS3, MIR9-1HG, C18orf32, ASPHD1, PAAF1, TNR, TTYH1, CSPG5, PLEKHB1, TSR2, NKAIN4, SCD5, DSCAM, PANTR1,
HIPK2, MTSS2, DLL3, GAREM2, CLIP2, MTURN, POU3F3, DIPK1C, ADORA1, PHYHIPL, TSC22D4, CTNND2, PCDH9, RAB11FIP4, PTPRZ1, SEPTIN4, NTSR2, CSAG1, HDDC2, FBXO2, GPR37L1, SHTN1, GDF11, ITPK1, POU3F2,
SOX2, KCNIP1, SLC25A18, FGF1, PSG8-AS1, LYPD1, CST3, BCAS1, SOX8, MIR9-2HG, LINC00320, HDAC11, LINC00237, PHLPP1, C12orf76, GPRC5B, OBI1-AS1, C1orf122, KIAA0930, YWHAE, COPS9, FAM219A, PEA15, LINC02123, LRRC4B,
AIFM3, ARHGEF26-AS1, NLGN3, FEZ1, ZNF428, DCLK2, TUBB2B, CDH20, AMZ1, PSD2, MLC1, QDPR, SLCO1A2, NR4A2, DBX2, TMEM229A, PLPPR1, LINC01114, MMD2, OMG, ENOPH1, TMEFF1, TP53INP2, GOLGA7, C1QL2,
IL17D, RASL10A, ROM1, MED29, RFTN2, SFXN5, PCDH15, KCNJ10, NDRG2, FAM107A, BTBD17, ASIC1, FXYD7, ADCYAP1R1, HSD11B1L, C1QL1, LIX1, MDGA2, KLHL32, HEPACAM, TBCB, MEGF10, NICOL1, SEPTIN7, GNAO1,
AMER2, GET1, OLFM2, WDFY3-AS2, STOX1, SMIM29, GPM6B, PKP4, SMOX, GABRG1, LUZP2, NTM-AS1, PALM, ADGRB1, TRIM41, GRM3, CACNG7, PPP2CB, NDP, VSTM2B, GRID1, HHIPL1, PPP2R2B, PAQR6, COL20A1,
COX6A1, ASRGL1, PCYT1B, PAIP2B, MAP4K4, B3GAT1, NR2E1, TMA7, ELFN2, NUDT3, LINC01630, DEAF1, TFPT, LPAR1, FAM171B, SH3GL3, IGIP, OPALIN, CADM2, CDK2AP1, CACNG4, SCRG1, TMEM132A, SERP2, WASF3,
CDIP1, EVI5L, ADCY8, SAP18, LINC03122, SMIM45, POLR3H, DTNA, NANOS3, SLC6A1, APC2, CRB2, LINC01574, DYNC1LI2, TCEAL7, ADAP1, CTNNA2, LINC01546, ZNF853, ZBTB8B, PPP2R2C, KIF6, BCYRN1, NCAM2, ARNT2,
AGAP1, LINC00486, PLPP4, TMEM235, NIPA1, LHX2, LSAMP, USP46, GRIK4, FAM168A, ETNPPL, KCNK10, ANKRD40, SPOCK3, ATAT1, BAALC-AS2, CCDC106, GPR85, SLITRK2, ERI3, NKX6-2, SHISA7, HAGHL, RAB41, NIFK-AS1,
LRRC3B, GMFB, DNER, KIF1A, TMEM151A, SLC48A1, LINC01608, CENPB, APLP1, AQP4, PTN, CPNE6, HCN2, NCAN, DDAH1, ACBD7, SELENOW, ATP1B2, RNF208, MRO, KBTBD11, ACBD5, LANCL2, PRTFDC1, FRMD5,
SALL3, CHST10, NORAD, LINC01792, TULP4, PRR18, GPR143, ATP6V0E2, FMN2, PMP2, NACC2, COBL, DNAJB2, VXN, ASB3, BDNF-AS, DYNLL2, PSMD10, CCDC85B, TAFA5, GLUD1, LOH12CR2, SNPH, MAP3K10, BEX4,
B4GALNT4, LY6H, STON2, GPC5, CASKIN1, NIM1K, RAB40B, CCP110, ASPNAT, CTXN1, GCSH, LINC01102, ZDHHC22, CABLES1, DPYSL2, LINC00641, LLGL1, RGS20, NTRK2, NRG3, SOX1, ANKS1B, ENKUR, SCG3, ITM2C

Transcription factor: HMX1 (H6 family homeobox 1)
